Set: leukomalacia
Species: Homo sapiens
Database: Harmonizome dataset GeneRIF Biological Term Annotations
Set type: biological term
Association: gene-biological term associations from literature-supported statements describing functions of genes
Measurement: association by literature curation

Genes (9):
GRM1 EPO SLC1A2 NOS2 IL2 MYT1 ALOX15 IL6R IL18
